Organism: Homo sapiens
Source: Rat Genome Database disease ontology annotations
Evidence codes: IAGP association of genotype and phenotype

Genes annotated directly (1):
- PUS7 (pseudouridine synthase 7): IAGP from ClinVar; IAGP from OMIM; IAGP from ClinVar PMID:25741868; 1 more

Disease: intellectual developmental disorder with abnormal behavior, microcephaly, and short stature
An autosomal recessive intellectual developmental disorder that is characterized by abnormal behavior, microcephaly, and short stature and that has material basis in homozygous mutation in the PUS7 gene on chromosome 7q22.
Identifier: DOID:0081265
Synonyms: IDDABS; IDDBAS
Parent terms: is a autosomal recessive intellectual developmental disorder; is a microcephaly; is a Dwarfism
